# polyol transmembrane transport

Organism: Sus scrofa
Source: Gene Ontology annotations
Aspect: biological process
Evidence codes: ISS sequence or structural similarity

The directed movement of polyols, any polyhydric alcohol, across a membrane.

Genes annotated directly (1):
- AQP3 (aquaporin 3): involved in, ISS

Further genes annotated to more specific terms (4):
- AQP1 (aquaporin 1)
- AQP11 (aquaporin 11)
- AQP2 (aquaporin 2)
- TMEM245 (transmembrane protein 245)

Identifier: GO:0015791
Parent terms: is a organic hydroxy compound transport; is a transmembrane transport
Child terms with annotated genes: glycerol transmembrane transport (4); autoinducer AI-2 transmembrane transport (1)
